Organism: Danio rerio
Source: Gene Ontology annotations
Aspect: molecular function
Evidence codes: IBA biological aspect of ancestor; IEA electronic annotation; ISS sequence or structural similarity

Genes annotated directly (3):
- lhpp: enables, IEA; ISS; IBA
- ppa2 (inorganic pyrophosphatase 2): enables, IEA; IBA
- prune1 (prune exopolyphosphatase 1): enables, IEA

GO term: inorganic diphosphate phosphatase activity
Catalysis of the reaction: diphosphate + H2O = H+ + 2 phosphate.
Identifier: GO:0004427
Synonyms: inorganic diphosphatase activity
Parent terms: is a pyrophosphatase activity
